Disease: autosomal dominant intellectual developmental disorder 38
Species: Rattus norvegicus
Database: Alliance of Genome Resources disease annotations
Description: An autosomal dominant intellectual developmental disorder that has material basis in an autosomal dominant mutation of the EEF1A2 gene on chromosome 20q13.33.
Identifier: DOID:0070068
Synonyms: autosomal dominant mental retardation 38; autosomal dominant non-syndromic intellectual disability 38; INTELLECTUAL DISABILITY, AUTOSOMAL DOMINANT 38; MRD38; PRELDS; psychomotor retardation, epilepsy, and language disability syndrome
Parent terms: is a autosomal dominant intellectual developmental disorder
Evidence codes: IEA electronic annotation

Associated genes (1):
- Eef1a2 (eukaryotic translation elongation factor 1 alpha 2): implicated via orthology, IEA based on EEF1A2 (Hsa), Eef1a2 (Mmu)
